TCF15 (transcription factor 15)
Homo sapiens, ChEA3 tissue library, ovary

Content: genes co-expressed with the factor in samples of this tissue

Co-expressed genes (300):
RTN4R, SH3GL1, GTPBP6, ADRA2C, CRIPAK, PDZD4, CD276, MEX3D, CCDC183, SLC34A1, CLIP3, NRG2, ERF, RBCK1, LBX2, INTS1, TMCC2, CACNA2D2, FLYWCH1, INPP5E, BRME1, NECTIN1, RHBDD3, SLC6A8, FGFR1,
DDX12P, PTGER1, TPRA1, PRDM16, MGRN1, SIX5, SCARF2, SNX21, LRFN3, PFKL, MLC1, HEXD, PHF21B, TTYH3, C1orf159, LRRC71, TCEA2, SLC5A2, DGKQ, ZMIZ2, MPP3, SLC2A10, PKD1P1, ACVR1B, SLC2A6,
NCKIPSD, DPYSL4, ABHD16B, PABPC1L, AKT1, LRPAP1, CNTFR, KCNT1, RP11-476I15.6, E4F1, HELZ2, SLX1A, ARMC5, RTL8C, PDPK2P, FLG, CCDC71, FAAP100, UCK1, PML, LCNL1, ZNF628, MATN4, CLCN7, ZIC1,
CHERP, B4GALNT4, PTPN23, WFS1, TMEM201, PMF1-BGLAP, FSCN2, ANO7, SLC34A3, RP11-262H14.5, NOSIP, ZDHHC19, DLX3, DNAAF3, PLEKHF1, CEL, PKD1P6, BRF1, LMX1B, AMDHD2, RILPL1, WDR18, EPS8L2, MAPK8IP3, RFX1,
CCDC22, IRAK1, FUS, NYAP1, ZNF598, IDUA, SNPH, DSPP, LLGL1, CEP170B, IGSF9B, UBALD1, DUSP9, MTND2P28, AC009299.5, TSC2, LMTK1, ALG12, ARFRP1, H4C14, BCKDK, ZIC4, SLC66A1, ZNHIT2, CACNB1,
ELOA3P, AC012358.4, ULK1, NTN3, RUNX3, PVALEF, PCGF2, ZSWIM4, ITGB4, QTRT1, TCHH, MCF2L, SDHAF1, GPR17, TPBGL, EPHB3, ALOX12B, CYP26C1, CLPTM1L, DENND4B, GPR146, ZSCAN25, COL6A2, RP11-210L7.1, SLC2A4RG,
MTA1, CSF1, TAF4, KCNJ12, NPTXR, B4GALNT1, APBA2, RAP2CP1, LINGO1, KCNG3, DIPK1B, ZBTB45P1, ARHGEF17, NELFB, TRIM46, ARFGAP1, DGKZ, PEX10, HCFC1, ZNF768, SYNGR1, SIVA1, WDR6, KLHL21, TMEM175,
FAM241B, DRD4, SLC10A3, GOLGA2P7, TLX2, CHTF18, MPP2, EVA1B, UNKL, MYADML2, KCNH2, KCP, HSPBP1, VPS37C, IGFBP1, TAS1R1, GALNT17, NUDT14, IGFN1, RP11-493L12.6, RNF126, GAS1, ZCCHC3, TAOK2, RP11-680G24.4,
NFKB2, IRF7, XXCOS-LUCA11.5, EFEMP2, NTMT1, ACTG1P3, MUC5B, CLEC4E, DGCR6, DVL3, HS6ST1P1, MIB2, RPTOR, OOEP, GOLGA2P8, GLI4, ZNF629, GRIK5, CPLANE2, PLXNA1, PCED1A, MED26, CNNM3, AC093838.4, GPSM1,
RAB40C, RNF166, KLHL25, ZNF316, ANP32CP, RHBDL1, PCDHB6, CELSR3, PAQR6, CBX4, NRARP, PCDHA2, LIF, FZD10, GATD3, IFNL3, LAMA5, RSPO4, RP11-1212A22.1, FANCA, TSSC4, PWWP2B, TOLLIP, SLC16A5, TEDC2,
PANX2, PHRF1, LFNG, CASKIN1, LCN10, SNTA1, ATN1, RNF152P1, POMGNT2, DIPK1C, TMEM259, LCN12, TBCD, MAP1S, SLC26A1, ALG1L11P, CRYBB2, RNASE10, PFKP, MOB2, BRAT1, PNKP, PIGQ, DDX11, ICAM3,
MNMIP1, DDX41, BTBD2, EEF1DP1, ZNF513, NCOR2, MLNR, PPP1R12C, GOLM2P1, CCM2L, PRDM15, ZGLP1, PGAP3, ICAM5, HMOX1, ZNF205, TAB1, VASN, PHF2P2, PLEKHG4, LTC4S, ISL2, THAP4, ZNF703, AHRR
